Organism: Homo sapiens
Source: Enrichr library GO Biological Process 2026
Set type: genes annotated to a Gene Ontology biological process
Resource: http://www.geneontology.org/

Genes (19):
CYB561, DHRS2, ENOX2, ETFA, ETFB, ETFDH, FDX1, FDX2, HCCS, MT-CO1, NDOR1, NDUFA5, NDUFS4, PDIA5, POR, PPARGC1A, SDHA, SDHB, UQCRFS1

Set: Electron Transport Chain (GO:0022900)
